# TG(16:1(9Z)/22:2(13Z,16Z)/22:2(13Z,16Z))

Organism: Homo sapiens
Source: Harmonizome dataset HMDB Metabolites of Enzymes
Set type: metabolite
Association: protein-metabolite associations by manual literature curation
Measurement: association by literature curation

Genes (34):
P4HB, CEL, APOA1, APOC3, CES1, LIPF, LIPA, MOGAT1, CETP, APOB, CPT1B, MOGAT2, PNLIP, LIPE, PLB1, DGAT2, APOE, PNLIPRP1, MGLL, DGAT1, MOGAT3, CPT1A, LPL, PNPLA3, APOA4,
LIPG, CPT2, PNPLA4, CD36, SLC27A1, MTTP, LIPC, PNLIPRP2, APOA5

Link: http://www.hmdb.ca/metabolites/HMDB48865
